# EGR2 (early growth response 2)

Organism: Homo sapiens
Source: ChEA3, ARCHS4 co-expression library
Content: the 300 genes whose expression follows the factor's most closely across public RNA-seq samples

Co-expressed genes (300):
CD83, EGR3, NFKBID, CCL3, CCL4, SGK1, C3AR1, CXCL16, CH25H, TMIGD3, NR4A3, OLR1, DUSP8P5, TREM2, SH2B3, CD86, NR4A1, HAVCR2, CCL3L3, SPP1, GPX1P1, CSF2RA, VSIG4, FCGR1A, FMNL3,
RNASET2, GPR34, SLC2A5, PLK3, CCL4L2, REL, MS4A7, LY86, C1QB, TMEM52B, MSR1, LILRB4, FCGR1BP, B3GNT5, SLCO2B1, TRIB1, MAFB, HIVEP3, TNFSF14, C1QC, TNF, PLD4, ABL2, CSF1R, CD84,
SLC11A1, ADORA3, SPRY2, TIPE3, DUSP6, DHRS9, PALD1, CCL2, IRAK2, NFATC1, ADAM28, NR4A2, IPCEF1, KDM6B, SERTAD1, GPX1, C1QA, RHBDF2, HBEGF, BHLHE41, RGS1, ATF3, PTPRE, VASH1, GLUD1P3,
SIGLEC9, CSRNP1, PLEK, DAGLB, SFMBT2, CD300LB, ARID5A, TBXAS1, SPHK1, LTC4S, CSF1, SIGLEC8, MAP2K3, HLA-DMB, APOE, ADAP2, CLEC7A, TLR2, HLA-DRB3, CD74, BET1L, FCER1G, HLA-DMA, FOLR2, RASGEF1C,
TNFSF18, PLXDC2, PLAUR, KLF6, RAB20, LPCAT2, ITGAX, GLDN, KLHL6, SNX9, AMELX, IER5, P2RY12, NEDD9, SOCS6, HLA-DRB1, GADD45G, SH3TC1, IMP3P2, P2RX4, OTUD1, TREM1, SIGLEC10, CCR1, FCGRT,
ID2, LGMN, CD68, TMEM119, CD14, BIN1, CHSY1, ITPRIP, HLA-DQB1, RILPL2, WDR91, FCGR1CP, CREM, BTG2, ZFP36, BNIP3P37, HLA-DRB4, LHFPL2, CATIP, C3, BTBD19, TYROBP, GBP2, PDGFB, DUSP1,
SLA, IGSF6, CYFIP1, JDP2, ICOSLG, A2M, NPL, DOCK4, PPP1R15A, CASS4, LAPTM5, SCIN, THEMIS2, ALOX5AP, NRROS, LPAR5, IRF4, LCP2, GPR183, CD53, PNP, AIF1, DOT1L, GSTM2, STX11,
ETS2, PRPF40B, PIK3R5, GAB3, APBB1IP, MPP1, MS4A4A, NPIPB11, C5AR1, KLF10, IER2, RASGEF1B, CCL3L1, ADGRD2, TMEM106A, STX4, RAB7B, TRAF1, DUTP5, EBI3, TM6SF1, SCIMP, ASTL, TAMALIN, CD4,
ZFP36L1, IL3RA, TRPM2, HLA-DRA, SLC31A2, ATP6V1B2, NINJ1, LAIR1, SYNDIG1, ADRB2, IL18, LYVE1, AP1B1, IFNG, EVI2A, BCL2A1, MYO7A, PANX1, HLA-DPA1, KCNK13, CD276, CX3CR1, MKNK1, RNF19A, NFKBIE,
EEPD1, PIM3, ADRA2B, SLC15A3, LILRB1, FFAR4, DCSTAMP, MCOLN1, NAB2, CD300C, SIGLEC11, HLA-DOA, RELB, RNASE6, FGD4, MAP3K8, SNX29, AKAP13, RGL1, SLC37A2, DLEU7, GLULP5, ZNFX1, GPR84, VMO1,
RGCC, IFNGR2, FOS, PTPN6, PLA2G15, FCAR, FBXW10, CD69, MTSS1, DOCK10, TMEM198B, CLN8, LGALS9, CCR4, PTAFR, FOSB, AP5B1, ZMYND15, PAG1, INPP5D, MERTK, CD300A, IGSF21, MOGAT3, CMKLR1,
CTSB, PPARD, FPR1, EGR1, FGD5P1, SRGN, ARHGAP26, SPDYE21, ENTPD1, KBTBD8, MYL10, OCSTAMP, LDLRAD4, RPL35AP32, ARHGAP31, DTWD2, GNA13, TUT7, CNPY3, BEST1, RAMP1, RIN3, OSM, ST6GAL1, HIGD1AP9
